ZFP82 (ZFP82 zinc finger protein)
Homo sapiens, ChEA3, Enrichr query co-occurrence library

Content: the 300 genes that most often appear with the factor in gene lists submitted for enrichment analysis

Co-occurring genes (298):
EGR1 NCOA3 FZD9 ZNF260 ZFP30 PKN1 HOOK2 BCL11A BHLHE40 CTDSP2 LRIG1 CHD6 AURKB DMTF1 TINAGL1 TXNIP PLPPR3 HHAT FEM1C PXDN SERPINB8 THBS1 GDF15 COLEC11 POPDC1
PTP4A3 HECA MYC ID1 ZIK1 VSIG2 SLC7A11 CXCL10 ZNF43 DPYSL2 ZNF570 ETS1 MELTF SMIM29 ABCB1 DDR2 SGK1 CPA4 DUSP5 ATF3 POLR1G BMP4 KLF12 CDK6 CADPS2
ZNF420 PDPK1 ZFP14 ZNF567 TCF7L2 ARID5B FANCA TRAF3 CELSR1 ID3 SYTL2 CDKN1A POLR1B FOS SOX4 ZNF569 SERPINE2 AXIN2 PSAT1 ZNF287 HOOK1 ZNF566 GATA3 CHEK2 DLEC1
ITM2C CYP1B1 ZNF292 ZNF529 MYBL1 ZSCAN18 CDH11 BIRC3 SOAT2 SGK3 MRTFA PIGU NT5E PGF ABLIM1 GATD3 CPNE1 NFE2L3 IFIT3 IGFBP5 RUNX1T1 PRDM1 POLR2D IER3 ZNF382
LAMC2 GBP2 ADM ENC1 LHFPL3 CCN2 GADD45B CAVIN2 FOXP1 MLF2 PCDHB16 DDIT4 SALL2 LGALSL LPIN1 SPRY1 DHRS3 DUSP4 AKAP12 CCN1 CADM1 CITED2 IGFBP3 ID2 PMEPA1
PTPRS FHL2 ARRDC3 RIPOR2 MYH10 DUSP12 SERTAD4 LEF1 RNF144A PMAIP1 NFIL3 BTG2 RGS18 BAZ2B FLT1 TNFAIP3 MEF2C ENAH CCND1 FGFR1 ZNF404 MEIS1 B3GNT2 FADS1 NFKBIA
IL7R CD200 ZNF542P ZNF470 CENPE LPAR1 TGFBR3 CREB5 NUAK1 TOGARAM1 SATB1 LIFR NEGR1 SLC2A3 EMP1 FBXO32 BCL6 ZNF14 ZNF302 PCDH7 SLC7A5 ZBTB16 JUN LGALS12 SLC6A15
SLC16A6 TRIB3 MKI67 HMGB2 ZFP90 EML1 PLK2 ADAMTS1 MAP1B MAFB BACH2 MTHFD2 EGR2 TIMP3 NR1D2 LRATD2 KLHL24 ZNF585A CXCR4 AUTS2 TET1 TRIB2 MAFF ZNF493 ZNF256
SLC38A1 ASNS RORA ICAM1 SOCS2 PHLDA1 XAF1 ZSCAN12 NR2F1 TIAM1 RUNX1 TGIF1 NAV1 SLC39A10 SULF2 MECOM PROM1 KIT NEDD4L ZNF607 ZNF345 AFF3 G0S2 PFKFB3 KIF5C
FLRT3 TMEM67 KLF4 MAP4K5 DUSP6 ANGPTL4 TLE4 NREP CD44 GATM TENT5C IFI44 RAVER2 RIMKLB PEG10 KBTBD11 SLC16A9 ZFP3 PRKCH EGLN3 SLC38A2 SERPINE1 DDAH1 CCNG2 LGALS13
SLC1A5 RELB HSF2 VCAN ST6GAL1 ZNF415 ARL4C NFIB PDE4B KBTBD8 TFDP2 ALCAM LONP1 ZNF608 ZNF91 CENPF PRNP MYL9 TOX MOCOS UBASH3B JAM3 TPM1 CCL2 ABCG1
LCOR NR4A1 EFNA2 MAP3K6 CEBPG CHD9 RTKN2 ZNF253 FOXN2 PTGS2 FMO4 RIGI BCAT1 GADD45A NAPSA CSRNP1 SESN1 E2F7 PDE4D ADD3 AHNAK FBN1 CDCA7
